white sponge nevus 1
Danio rerio, Alliance of Genome Resources disease annotations

A white sponge nevus that has material basis in heterozygous mutation in the keratin-4 gene (KRT4) on chromosome 12q13.

Identifier: DOID:0081287
Synonyms: KRT4-RELATED DISORDER; WSN1
Parent terms: is a white sponge nevus; is a autosomal dominant disease
Evidence codes: IEA electronic annotation

Associated genes (3):
- krt8 (keratin 8): implicated via orthology, IEA based on KRT4 (Hsa)
- krt5 (keratin 5): implicated via orthology, IEA based on KRT4 (Hsa)
- zgc:158846 (zgc:158846): implicated via orthology, IEA based on KRT4 (Hsa)
